voltage-gated calcium channel complex
Sus scrofa, Gene Ontology annotations

A protein complex that forms a transmembrane channel through which calcium ions may pass in response to changes in membrane potential.

Identifier: GO:0005891
Synonyms: voltage gated calcium channel complex; voltage-dependent calcium channel complex; voltage-sensitive calcium channel complex
Parent terms: is a calcium channel complex; is a plasma membrane protein complex
Child terms with annotated genes: CatSper complex (11); ryanodine receptor complex (2); L-type voltage-gated calcium channel complex (6)
Aspect: cellular component
Evidence codes: IBA biological aspect of ancestor; IEA electronic annotation

Genes annotated directly (1):
- CACNA2D4 (calcium voltage-gated channel auxiliary subunit alpha2delta 4): part of, IBA; IEA

Genes annotated directly: part of, IEA (15):
- CACNA1D (calcium voltage-gated channel subunit alpha1 D)
- CACNA1A (calcium voltage-gated channel subunit alpha1 A)
- CACNA1B (calcium voltage-gated channel subunit alpha1 B)
- CACNA1F (calcium voltage-gated channel subunit alpha1 F)
- CACNG2 (calcium voltage-gated channel auxiliary subunit gamma 2)
- CACNA1I (calcium voltage-gated channel subunit alpha1 I)
- CACNA1C (calcium voltage-gated channel subunit alpha1 C)
- A0A8W4FKB8
- CACNB3 (calcium voltage-gated channel auxiliary subunit beta 3)
- CACNG4 (calcium voltage-gated channel auxiliary subunit gamma 4)
- CACNA2D1 (calcium voltage-gated channel auxiliary subunit alpha2delta 1)
- CACNG1 (calcium voltage-gated channel auxiliary subunit gamma 1)
- CACNB2 (calcium voltage-gated channel auxiliary subunit beta 2)
- CACNA1G (calcium voltage-gated channel subunit alpha1 G)
- CACNB4 (calcium voltage-gated channel auxiliary subunit beta 4)

Genes annotated directly: part of, IBA (4):
- DDX23 (DEAD-box helicase 23)
- CACNA2D2 (calcium voltage-gated channel auxiliary subunit alpha2delta 2)
- CACHD1 (cache domain containing 1)
- CACNA2D3 (calcium voltage-gated channel auxiliary subunit alpha2delta 3)

Genes annotated directly: part of, IEA; IBA (4):
CACNA1E CACNA1H CACNA1S CACNB1

Further genes annotated to more specific terms (15):
- CACNG6 (calcium voltage-gated channel auxiliary subunit gamma 6)
- CACNG7 (calcium voltage-gated channel auxiliary subunit gamma 7)
- CATSPER1 (cation channel sperm associated 1)
- CATSPER2 (cation channel sperm associated 2)
- CATSPER3 (cation channel sperm associated 3)
- CATSPER4 (cation channel sperm associated 4)
- CATSPERB (cation channel sperm associated auxiliary subunit beta)
- CATSPERD (cation channel sperm associated auxiliary subunit delta)
- CATSPERE (catsper channel auxiliary subunit epsilon)
- CATSPERG (cation channel sperm associated auxiliary subunit gamma)
- CATSPERH (catsper channel auxiliary subunit eta)
- CATSPERZ (catsper channel auxiliary subunit zeta)
- EFCAB9 (EF-hand calcium binding domain 9)
- RYR1 (ryanodine receptor 1)
- RYR2 (ryanodine receptor 2)
